Organism: Gallus gallus
Source: Gene Ontology annotations
Aspect: cellular component
Evidence codes: IBA biological aspect of ancestor; IEA electronic annotation; ISS sequence or structural similarity

Genes annotated directly (6):
- EEF1A1 (eukaryotic translation elongation factor 1 alpha 1): is active in, IEA
- HSPA14 (heat shock protein family A (Hsp70) member 14): colocalizes with, IBA; IEA; ISS
- MRPS12 (mitochondrial ribosomal protein S12): is active in, IBA | located in, IEA
- MRPS7 (mitochondrial ribosomal protein S7): is active in, IBA
- RPS26 (ribosomal protein S26): located in, IEA | part of, IEA
- RPS28 (ribosomal protein S28): located in, IEA | part of, IEA

Genes annotated directly: located in, IEA (135):
- RPL29 (ribosomal protein L29)
- RPL9 (ribosomal protein L9)
- RPS24 (ribosomal protein S24)
- MRPL14 (mitochondrial ribosomal protein L14)
- MRPS6 (mitochondrial ribosomal protein S6)
- LOC112533078 (5S ribosomal RNA)
- RNA28S9 (RNA, 28S ribosomal 9)
- RPL39L (ribosomal protein L39 like)
- DAZL (deleted in azoospermia like)
- RPS3A (ribosomal protein S3A)
- RPL7 (ribosomal protein L7)
- RPS14 (ribosomal protein S14)
- RNA28S5 (RNA, 28S ribosomal 5)
- RNA28S12 (RNA, 28S ribosomal 12)
- RPL23A (ribosomal protein L23a)
- RNA28S8 (RNA, 28S ribosomal 8)
- RPS13 (ribosomal protein S13)
- RPL37A (ribosomal protein L37a)
- RPL3L (ribosomal protein L3 like)
- NUFIP2 (NUFIP2, FMR1 interacting protein 2)
- RPL13 (ribosomal protein L13)
- RPL37 (ribosomal protein L37)
- LOC107055485 (60S ribosomal protein L17-like)
- RNA28S14 (RNA, 28S ribosomal 14)
- RPL23 (ribosomal protein L23)
- RNA28S19 (RNA, 28S ribosomal 19)
- MRPS18A (mitochondrial ribosomal protein S18A)
- RPS7 (ribosomal protein S7)
- MRPS17 (mitochondrial ribosomal protein S17)
- RPL35A (ribosomal protein L35a)
- MRPL21 (mitochondrial ribosomal protein L21)
- MRPL49 (mitochondrial ribosomal protein L49)
- MRPL18 (mitochondrial ribosomal protein L18)
- RNA28S4 (RNA, 28S ribosomal 4)
- RPS2 (ribosomal protein S2)
- RPL19 (ribosomal protein L19)
- LOC112531980 (5S ribosomal RNA)
- MRPL23 (mitochondrial ribosomal protein L23)
- MRPL16 (mitochondrial ribosomal protein L16)
- RNA28S15 (RNA, 28S ribosomal 15)
- RPL38 (ribosomal protein L38)
- J6367_mgr01 (16S ribosomal RNA)
- MRPS15 (mitochondrial ribosomal protein S15)
- MRPS16 (mitochondrial ribosomal protein S16)
- RPSA2 (ribosomal protein SA)
- RPL21 (ribosomal protein L21)
- MRPS30 (mitochondrial ribosomal protein S30)
- RPS27A (ribosomal protein S27a)
- RPS8 (ribosomal protein S8)
- RPS4Y1 (ribosomal protein S4 Y1)
- RPL12 (ribosomal protein L12)
- RNA28S1 (RNA, 28S ribosomal 1)
- UBA52 (ubiquitin A-52 residue ribosomal protein fusion product 1)
- RPS23 (ribosomal protein S23)
- RPLP1 (ribosomal protein lateral stalk subunit P1)
- MRPL2 (mitochondrial ribosomal protein L2)
- RPL6 (ribosomal protein L6)
- MRPL13 (mitochondrial ribosomal protein L13)
- RPL35 (ribosomal protein L35)
- 5S_rRNA
- MRPS5 (mitochondrial ribosomal protein S5)
- FXR1 (FMR1 autosomal homolog 1)
- RPS12 (ribosomal protein S12)
- RNA28S11 (RNA, 28S ribosomal 11)
- MRPS10 (mitochondrial ribosomal protein S10)
- RPL22L1 (ribosomal protein L22 like 1)
- RNA28S2 (RNA, 28S ribosomal 2)
- RPS16 (ribosomal protein S16)
- RPLP2 (ribosomal protein lateral stalk subunit P2)
- LOC112533035 (5S ribosomal RNA)
- RNA28S18 (RNA, 28S ribosomal 18)
- RPL4 (ribosomal protein L4)
- MRPS2 (mitochondrial ribosomal protein S2)
- RPL10L (ribosomal protein L10-like)
- RPL26L1 (ribosomal protein L26 like 1)
- RPL15 (ribosomal protein L15)
- RPL32 (ribosomal protein L32)
- RNA28S10 (RNA, 28S ribosomal 10)
- MRPS9 (mitochondrial ribosomal protein S9)
- MRPS11 (mitochondrial ribosomal protein S11)
- RPL36A (ribosomal protein L36a)
- RPL18A (ribosomal protein L18a)
- LOC112533061 (5S ribosomal RNA)
- LOC112533110 (5S ribosomal RNA)
- EIF4G1 (eukaryotic translation initiation factor 4 gamma 1)
- RPL3 (ribosomal protein L3)
- RPL36 (ribosomal protein L36)
- MRPL35 (mitochondrial ribosomal protein L35)
- DDA1 (DET1 and DDB1 associated 1)
- RPL31 (ribosomal protein L31)
- MRPL22 (mitochondrial ribosomal protein L22)
- MRPL36 (mitochondrial ribosomal protein L36)
- RPS15A (ribosomal protein S15a)
- RPL27A (ribosomal protein L27a)
- RPP30 (ribonuclease P/MRP subunit p30)
- MRPL37 (mitochondrial ribosomal protein L37)
- LOC112532733 (5S ribosomal RNA)
- LOC107049046 (60S ribosomal protein L17)
- MRPS18C (mitochondrial ribosomal protein S18C)
- RPL14 (ribosomal protein L14)
- RNA28S6 (RNA, 28S ribosomal 6)
- RPS20 (ribosomal protein S20)
- LOC121107538 (mitochondrial ribosomal protein L9)
- RPL11 (ribosomal protein L11)
- RPS6 (ribosomal protein S6)
- RNA28S3 (RNA, 28S ribosomal 3)
- RPS11 (ribosomal protein S11)
- MRPL24 (mitochondrial ribosomal protein L24)
- RPL5 (ribosomal protein L5)
- MRPS14 (mitochondrial ribosomal protein S14)
- CALR (calreticulin)
- RPL34 (ribosomal protein L34)
- LOC121113023 (5S ribosomal RNA)
- MRPS21 (mitochondrial ribosomal protein S21)
- RPL22 (ribosomal protein L22)
- RNA28S7 (RNA, 28S ribosomal 7)
- RPS17 (ribosomal protein S17)
- MRPL20 (mitochondrial ribosomal protein L20)
- RPS27 (ribosomal protein S27)
- MRPL17 (mitochondrial ribosomal protein L17)
- RPL27 (ribosomal protein L27)
- RNA28S16 (RNA, 28S ribosomal 16)
- LOC121109517 (5S ribosomal RNA)
- MRPL19 (mitochondrial ribosomal protein L19)
- MRPL27 (mitochondrial ribosomal protein L27)
- RPL26
- RPS29 (ribosomal protein S29)
- RPS27L (ribosomal protein S27 like)
- MRPL12 (mitochondrial ribosomal protein L12)
- MRPS23 (mitochondrial ribosomal protein S23)
- RPS15 (ribosomal protein S15)
- LOC112533074 (5S ribosomal RNA)
- MRPL3 (mitochondrial ribosomal protein L3)
- RPS21 (ribosomal protein S21)
- RPL8 (ribosomal protein L8)

Complexes and other annotated entities (18):
- 28S ribosomal RNA: located in, IEA
- 16S rRNA: located in, IEA
- 28S ribosomal RNA (rRNA): located in, IEA
- 18S ribosomal RNA: located in, IEA
- 12S ribosomal RNA: located in, IEA
- lncRNA (ENSGALG00010007107.1): located in, IEA
- partial small subunit ribosomal RNA: located in, IEA
- partial 12S ribosomal RNA: located in, IEA
- partial 18S ribosomal RNA: located in, IEA
- 5.8S ribosomal RNA: located in, IEA
- 5S ribosomal RNA: located in, IEA
- lncRNA (ENSGALG00010023296.1): located in, IEA
- ribosomal RNA: located in, IEA
- 5S rRNA: located in, IEA
- 5S ribosomal RNA (RN5S): located in, IEA
- non-coding RNA: located in, IEA
- partial 16S ribosomal RNA: located in, IEA
- 16S ribosomal RNA: located in, IEA

Further genes annotated to more specific terms (55):
- A0A8V0XMD7
- A0A8V1A7B7
- ABCE1 (ATP binding cassette subfamily E member 1 (L blood group))
- ASCC2 (activating signal cointegrator 1 complex subunit 2)
- ASCC3 (activating signal cointegrator 1 complex subunit 3)
- CHCHD1 (coiled-coil-helix-coiled-coil-helix domain containing 1)
- DAP3 (death associated protein 3)
- DHX29 (DExH-box helicase 29)
- GCN1 (GCN1, eIF2 alpha kinase activator homolog)
- GSPT2 (G1 to S phase transition 2)
- LOC101747587 (polyubiquitin-C-like)
- LTN1 (listerin E3 ubiquitin protein ligase 1)
- MRPL1 (mitochondrial ribosomal protein L1)
- MRPL10 (mitochondrial ribosomal protein L10)
- MRPL15 (mitochondrial ribosomal protein L15)
- MRPL28 (mitochondrial ribosomal protein L28)
- MRPL30 (mitochondrial ribosomal protein L30)
- MRPL32 (mitochondrial ribosomal protein L32)
- MRPL39 (mitochondrial ribosomal protein L39)
- MRPL40 (mitochondrial ribosomal protein L40)
- MRPL41 (mitochondrial ribosomal protein L41)
- MRPL42 (mitochondrial ribosomal protein L42)
- MRPL43 (mitochondrial ribosomal protein L43)
- MRPL44 (mitochondrial ribosomal protein L44)
- MRPL46 (mitochondrial ribosomal protein L46)
- MRPL47 (mitochondrial ribosomal protein L47)
- MRPL48 (mitochondrial ribosomal protein L48)
- MRPL50 (mitochondrial ribosomal protein L50)
- MRPL51 (mitochondrial ribosomal protein L51)
- MRPL53 (mitochondrial ribosomal protein L53)
- MRPL55 (mitochondrial ribosomal protein L55)
- MRPL57 (mitochondrial ribosomal protein L57)
- MRPL58 (mitochondrial ribosomal protein L58)
- MRPS22 (mitochondrial ribosomal protein S22)
- MRPS26 (mitochondrial ribosomal protein S26)
- MRPS27 (mitochondrial ribosomal protein S27)
- MRPS31 (mitochondrial ribosomal protein S31)
- MRPS34 (mitochondrial ribosomal protein S34)
- MRPS35 (mitochondrial ribosomal protein S35)
- MTG1
- MTG2
- NEMF (nuclear export mediator factor)
- PELO
- RIOK3 (RIO kinase 3)
- RNF10 (ring finger protein 10)
- RNF14 (ring finger protein 14)
- RNF25 (ring finger protein 25)
- RPL10A (ribosomal protein L10a)
- RPL30 (ribosomal protein L30)
- RPL7A (ribosomal protein L7a)
- RPLP0 (ribosomal protein lateral stalk subunit P0)
- RPS10 (ribosomal protein S10)
- RPS3 (ribosomal protein S3)
- SLC37A4 (solute carrier family 37 member 4)
- TPD52 (tumor protein D52)

GO term: ribosome
An intracellular organelle, about 200 A in diameter, consisting of RNA and protein. It is the site of protein biosynthesis resulting from translation of messenger RNA (mRNA). It consists of two subunits, one large and one small, each containing only protein and RNA. Both the ribosome and its subunits are characterized by their sedimentation coefficients, expressed in Svedberg units (symbol: S). Hence, the prokaryotic ribosome (70S) comprises a large (50S) subunit and a small (30S) subunit, while the eukaryotic ribosome (80S) comprises a large (60S) subunit and a small (40S) subunit. Two sites on the ribosomal large subunit are involved in translation, namely the aminoacyl site (A site) and peptidyl site (P site). Ribosomes from prokaryotes, eukaryotes, mitochondria, and chloroplasts have characteristically distinct ribosomal proteins.
Identifier: GO:0005840
Parent terms: is a intracellular membraneless organelle
Child terms with annotated genes: organellar ribosome (64); cytosolic ribosome (81); ribosomal subunit (123)
